Organism: Mus musculus
Source: miEAA, miRTarBase mature

microRNAs (2):
mmu-miR-3078-5p mmu-miR-742-3p

microRNA set: Cenpm
